Organism: Xenopus tropicalis
Source: Gene Ontology annotations
Aspect: biological process
Evidence codes: IBA biological aspect of ancestor; IEA electronic annotation

Genes annotated directly (4):
- fdxr (ferredoxin reductase): involved in, IBA
- LOC100490622 (3 beta-hydroxysteroid dehydrogenase/Delta 5-->4-isomerase): involved in, IBA
- star (steroidogenic acute regulatory protein): acts upstream of or within, IEA | involved in, IBA
- tmem221 (transmembrane protein 221): involved in, IBA

Genes annotated directly: acts upstream of or within, IEA (11):
- cyp17a1 (cytochrome P450 family 17 subfamily A member 1)
- cyp21a2 (cytochrome P450 family 21 subfamily A member 2, gene 1)
- fdft1 (farnesyl-diphosphate farnesyltransferase 1)
- hsd17b7 (hydroxysteroid (17-beta) dehydrogenase 7)
- hsd3b1
- hsd3b7
- hsd3b7l
- LOC116412463 (steroidogenic acute regulatory protein-like)
- nsdhl (NAD(P) dependent 3-beta-hydroxysteroid dehydrogenase NSDHL)
- sdr42e1 (short chain dehydrogenase/reductase family 42E, member 1)
- sdr42e2 (short chain dehydrogenase/reductase family 42E, member 2)

Further genes annotated to more specific terms (35):
LOC100497425, lbr, LOC100497262, hsd17b12, rdh8, il17d, cyp27c1, LOC101731070, hsd17b2, srd5a1, lss, cyp24a1, cyp27a1.3, ch25h, LOC100496967, msmo1, dhcr7, LOC116407844, cyp11a1, insig2, faxdc2, srd5a2, pmvk, dhcr24, LOC100491569,
hmgcr, insig1, sc5d, ebp, XB1000829, tm7sf2, sqle, hsd17b1, cyp27a1, mvd

GO term: steroid biosynthetic process
The chemical reactions and pathways resulting in the formation of steroids, compounds with a 1,2,cyclopentanoperhydrophenanthrene nucleus; includes de novo formation and steroid interconversion by modification.
Identifier: GO:0006694
Synonyms: steroid anabolism; steroid biosynthesis; steroid formation; steroid synthesis; steroidogenesis
Parent terms: is a steroid metabolic process; is a lipid biosynthetic process
Child terms with annotated genes: sterol biosynthetic process (21); steroid hormone biosynthetic process (18)
